Organism: Homo sapiens
Source: Gene Ontology annotations
Aspect: molecular function
Evidence codes: IDA direct assay

Complexes and other annotated entities (1):
- DNA-directed RNA polymerase III complex, POLR3G variant: enables, IDA PMID:33558764

Further genes annotated to more specific terms (8):
MAF1, BRF1, SNAPC4, GTF3C2, MTOR, BRF2, SNAPC3, BDP1

GO term: RNA polymerase III cis-regulatory region sequence-specific DNA binding
Binding to a specific upstream regulatory DNA sequence (transcription factor recognition sequence or binding site) located in cis relative to the transcription start site (i.e., on the same strand of DNA) of a gene transcribed by RNA polymerase III. The transcribed region might be contain a single gene or a cistron containing multiple genes.
Identifier: GO:0000992
Parent terms: is a cis-regulatory region sequence-specific DNA binding; is a RNA polymerase III transcription regulatory region sequence-specific DNA binding
Child terms with annotated genes: RNA polymerase III type 1 promoter sequence-specific DNA binding (3); RNA polymerase III type 2 promoter sequence-specific DNA binding (2); RNA polymerase III type 3 promoter sequence-specific DNA binding (7)
